# Autonomic Nervous System Imbalance

Organism: Homo sapiens
Source: Harmonizome dataset DisGeNET Gene-Disease Associations
Set type: disease
Association: gene-disease associations curated from genetic association studies
Measurement: genetic association by data aggregation from genome-wide association and other genetic association studies

Genes (11):
NOS3, NPY, BDNF, GAL, ASIC3, ACHE, NALCN, MEIS1, TRPA1, BCHE, AKT1

Link: https://www.disgenet.org/browser/0/1/0/C0262385
